Organism: Homo sapiens
Source: ChEA3 tissue library, circulatory
Content: genes co-expressed with the factor in samples of this tissue

Co-expressed genes (300):
COQ9, AXIN1, DHX38, DDX28, DUS3L, MRM3, CLUH, VPS4A, PES1, PRMT1, OGFR, DHX37, PRMT7, DHX30, GPATCH3, SPOUT1, SART1, CACTIN, ZNF335, PLEKHM2, DDX54, PUF60, SDHA, E4F1, DDN,
GET4, VARS2, ATXN7L2, NOC2L, NOC4L, TSNARE1, TAF6L, PRR22, TRAP1, XAB2, AMIGO3, DHX35, MRPL38, RRP9, SMYD5, PRPF6, EFTUD2, MIIP, ZNF296, TRMT61A, CYC1, ARHGAP39, CXXC1, DNAJC11, AMH,
C19orf48P, RUVBL2, KAT5, INTS11, ZNF696, TRIM28, RRP1, IDH3B, BRMS1, MRGBP, EXOC3, PDCD2L, KPTN, CEP131, BOP1, CTDP1, KLHDC4, ADRM1, TOP1MT, RNPS1, CCDC17, FPGS, UCK1, NELFB, LAS1L,
MYBBP1A, L3MBTL2, HOXB9, ZNF787, ZNF408, ATAD3A, TMEM222, ATAD3B, BRPF1, AIMP2, YJU2, FBXO17, NUP188, PHC2, ARFGAP2, CYREN, FBXL14, WDR5, UQCRC1, EMC9, EIF3B, RPUSD1, DGCR8, SMG5, CHMP1A,
NCAPH2, CLASRP, RCC1L, PELP1, ELAC2, DNAJA3, DHX34, STK32C, SPATA2L, TMCO4, DOHH, GNB1L, UBE2J2, CAPN15, NOP56, ZNF777, PHB1, NDUFV1, FBXW5, ZNF598, ADPRS, PEX10, CLPTM1L, U2AF2, ZNF316,
PPP5C, C19orf47, TEAD4, TBL3, DNPEP, ALYREF, FASTKD4, DRC4, NOB1, ZBTB48, NSUN2, ZC3H3, RPUSD2, UCKL1, FRMD8, ELMO3, DHX16, DPH2, BRAT1, FAM209A, ACTG1P3, STRN4, WDR46, NOP2, THOP1,
EDC4, DKC1, RCE1, POLRMT, DDX39B, DDX51, WRAP73, PEX14, ACTR5, SLC66A1, DRG2, STK11, TUFM, CCHCR1, POLD1, ZNF205, HIRA, ACTG1, ENDOU, DDX56, NELFCD, THOC6, MCAT, GNMT, USP19,
MACROD1, TARBP2, TELO2, DUS1L, CNPPD1, RNF220, TUBGCP2, UNC93B1, DEF8, PSCA, PUS1, SSRP1, WDR4, GRK6, PANK4, GMEB2, RP11-55J15.2, HUS1B, PPAN-P2RY11, SLX9, BYSL, AUP1, TMEM201, DDX31, NOL12,
KATNB1, GRWD1, PEX16, GNG3, LHB, ARTN, RNF126, ERCC3, DYNC2I2, EXOSC10, GTPBP6, ENDOG, KEAP1, SUV39H1, ARHGAP33, EPHA2, EXOSC5, DDX39A, GALR2, AAMP, C1orf159, PAQR4, ZNF282, LRRC14, POLDIP2,
DNTTIP1, EIF2B5, TIGD3, PA2G4, CTNNBL1, GNRH2, ARMC5, KCNK7, ADM5, AC068134.10, CPSF4, NUDC, FBXO31, MTCH1, KTI12, UTP14A, NUP85, LRWD1, TRMU, TSEN54, MCM5, SLC25A10, VARS1, PISD, GPBAR1,
POR, GALE, DECR2, RP11-564D11.3, RANGAP1, WRAP53, ESRRA, TOMM40, GPRIN1, ADISSP, FAM110A, FLII, NRL, CSTF2, TMEM86B, TENT5B, GUCA1B, TSSC4, MRPS18B, PEMT, EIF3D, MRPS2, DNAJB12, SLC66A2, PTBP1,
SFXN4, SNRNP200, GFER, NRG2, ZSCAN25, RITA1, MRPS34, WDR18, SCRIB, SARS2, EIF3C, TRAF4, MFN2, DTNBP1, ROPN1L, RBM38, TTC9B, RNF114, DUS2, DDX23, RP11-250H24.2, MRPL28, FSD1, PQBP1, NSFL1C

Transcription factor: NRF1 (nuclear respiratory factor 1)
